Organism: Mus musculus
Source: Gene Ontology annotations
Aspect: molecular function
Evidence codes: EXP inferred from experiment; IBA biological aspect of ancestor; IDA direct assay; IEA electronic annotation; IMP mutant phenotype; ISO sequence orthology; ISS sequence or structural similarity

Genes annotated directly (16):
- Abhd2 (abhydrolase domain containing 2): enables, ISS; IEA; ISO
- Cel: enables, IEA; ISS; IBA; ISO
- Ces1d (carboxylesterase 1D): enables, IDA PMID:15220344
- Daglb: enables, IDA PMID:31991095; IEA; IBA
- Ddhd2 (DDHD domain containing 2): enables, IDA (part of triglyceride catabolic process; part of lipid droplet organization; occurs in CNS neuron (sensu Vertebrata); occurs in membrane; occurs in brain) PMID:25267624; IMP (occurs in brain) PMID:25267624; IMP (part of triglyceride catabolic process; part of lipid droplet organization; occurs in CNS neuron (sensu Vertebrata); occurs in membrane; occurs in brain) PMID:25267624; EXP PMID:37832604; 3 more
- Lipc: enables, IEA; ISS; ISO
- Lipe: enables, IDA PMID:15550674; IDA (part of triglyceride catabolic process) PMID:16679289; IMP PMID:17074755; IDA PMID:20625037; 3 more
- Lipf: enables, IEA; ISS; IBA; ISO
- Lipg: enables, IEA; ISS; ISO
- Lpl: enables, IDA PMID:15178420; EXP PMID:8675619; IEA; ISO
- Plb1 (phospholipase B1): enables, IEA; ISS; ISO
- Pnlip: enables, EXP PMID:10769148; IDA PMID:21382969; IEA; ISO
- Pnliprp2 (pancreatic lipase-related protein 2): enables, IDA PMID:21382969; IEA; ISO
- Pnpla2 (patatin-like phospholipase domain containing 2): enables, IDA PMID:15337759; IDA PMID:15550674; EXP PMID:16150821; IMP PMID:16675698; 8 more
- Pnpla3 (patatin-like phospholipase domain containing 3): enables, IDA (has input triolein) PMID:22560221; IEA; ISS; IBA; 1 more
- Pnpla5 (patatin-like phospholipase domain containing 5): enables, IEA; ISS; IBA; ISO

Genes annotated directly: enables, IEA (4):
Dgat1, Lipa, Lipn, Pnliprp1

Shown not to apply (1):
- Abhd5 (abhydrolase domain containing 5): enables, IDA PMID:16679289

Further genes annotated to more specific terms (1):
- Dagla

GO term: triacylglycerol lipase activity
Catalysis of the reaction: a triacylglycerol + H2O = a diacylglycerol + a fatty acid + H+.
Identifier: GO:0004806
Synonyms: TAG activity; triglyceride lipase activity
Parent terms: is a lipase activity; is a carboxylic ester hydrolase activity
Child terms with annotated genes: lipoprotein lipase activity (7)
